# agammaglobulinemia 1

Organism: Rattus norvegicus
Source: Alliance of Genome Resources disease annotations
Evidence codes: IEA electronic annotation

An agammaglobulinemia that has material basis in homozygous or compound heterozygous mutation in the mu heavy-chain gene (IGHM) on chromosome 14q32.

Associated genes (1):
- Ighe (immunoglobulin heavy constant epsilon): implicated via orthology, IEA based on IGHM (Hsa)

Identifier: DOID:0081136
Synonyms: Agammaglobulinemia 1, Autosomal Recessive; AGM1; autosomal recessive agammaglobulinemia due to IGHM defect
Parent terms: is a autosomal recessive disease; is a agammaglobulinemia
